regulation of necroptotic process
Homo sapiens, Gene Ontology annotations

Any process that modulates the rate, frequency or extent of a necroptotic process, a necrotic cell death process that results from the activation of endogenous cellular processes, such as signaling involving death domain receptors or Toll-like receptors.

Identifier: GO:0060544
Parent terms: is a regulation of programmed necrotic cell death
Regulates: regulates necroptotic process
Child terms with annotated genes: positive regulation of necroptotic process (8); negative regulation of necroptotic process (21)
Aspect: biological process
Evidence codes: IBA biological aspect of ancestor; IDA direct assay; IEA electronic annotation; IMP mutant phenotype; NAS non-traceable author statement; TAS traceable author statement

Genes annotated directly (10):
- SPATA2 (spermatogenesis associated 2): involved in, IDA PMID:27307491; IDA PMID:27458237; IDA PMID:27545878; IBA; 1 more
- LTBR (lymphotoxin beta receptor): involved in, NAS PMID:33824270
- BIRC2 (baculoviral IAP repeat containing 2): involved in, IMP PMID:21737330; TAS; IEA
- CFLAR (CASP8 and FADD like apoptosis regulator): involved in, IEA
- FADD (Fas associated via death domain): involved in, IEA
- CYLD (CYLD lysine 63 deubiquitinase): involved in, IDA PMID:27458237
- LTA (lymphotoxin alpha): involved in, NAS PMID:33824270
- BIRC3 (baculoviral IAP repeat containing 3): involved in, IMP PMID:21737330; TAS; IEA
- RIPK1 (receptor interacting serine/threonine kinase 1): involved in, IEA
- LTB (lymphotoxin beta): involved in, NAS PMID:33824270

Genes annotated directly: involved in, TAS (4):
- ITCH (itchy E3 ubiquitin protein ligase)
- OGT (O-linked N-acetylglucosamine (GlcNAc) transferase)
- PELI1 (pellino E3 ubiquitin protein ligase 1)
- PRKN (parkin RBR E3 ubiquitin protein ligase)

Complexes and other annotated entities (1):
- Lymphotoxin-alpha-beta-LTBR receptor complex: involved in, NAS PMID:33824270

Further genes annotated to more specific terms (24):
- ADPRS (ADP-ribosylserine hydrolase)
- MIR101-1 (microRNA 101-1)
- MIR107 (microRNA 107)
- SLC25A4 (solute carrier family 25 member 4)
- CASP8 (caspase 8)
- YBX3 (Y-box binding protein 3)
- MIR221 (microRNA 221)
- ZBP1 (Z-DNA binding protein 1)
- MIR223 (microRNA 223)
- MIR103A1 (microRNA 103a-1)
- MIR214 (microRNA 214)
- MIR22 (microRNA 22)
- BOK (BCL2 family apoptosis regulator BOK)
- MIR485 (microRNA 485)
- CAV1 (caveolin 1)
- MAP3K7 (mitogen-activated protein kinase kinase kinase 7)
- PARP1 (poly(ADP-ribose) polymerase 1)
- MUTYH (mutY DNA glycosylase)
- CASP6 (caspase 6)
- CASP2 (caspase 2)
- RIPK3 (receptor interacting serine/threonine kinase 3)
- FZD9 (frizzled class receptor 9)
- ARHGEF2 (Rho/Rac guanine nucleotide exchange factor 2)
- AIFM1 (apoptosis inducing factor mitochondria associated 1)
